Organism: Rattus norvegicus
Source: Rat Genome Database, Mammalian Phenotype annotations

Genes whose perturbation gives this phenotype (3):
- Rag1 (recombination activating 1): PMID:23150522
- Ednrb (endothelin receptor type B): PMID:22975636
- Rag2 (recombination activating 2): PMID:30206106

Further genes annotated to more specific terms (4):
- Prkdc (protein kinase, DNA-activated, catalytic subunit)
- Ahr (aryl hydrocarbon receptor)
- Il15 (interleukin 15)
- Il2rg (interleukin 2 receptor subunit gamma)

Phenotype: small spleen
decreased spleen size
Identifier: MP:0000692
Synonyms: decreased spleen size; decreased splenic size; hyposplenia; reduced spleen size
Parent terms: is a abnormal spleen size
Child terms with annotated genes: spleen hypoplasia (3); decreased spleen weight (3)
